Organism: Homo sapiens
Source: ChEA3 tissue library, ovary
Content: genes co-expressed with the factor in samples of this tissue

Co-expressed genes (300):
COL3A1 CTSK COL6A3 AEBP1 COL1A2 CDH11 COL10A1 LRRC15 MMP11 ASPN MMP2 LUM POSTN DCN THBS2 TCF4 OMD SFRP2 SFRP4 ITGA11 C1QTNF3 COL11A1 COL16A1 FAP COL12A1
FZD1 COL5A3 COL8A2 SULF1 GXYLT2 FNDC1 CNTN1 EPYC ISLR APCDD1 COL5A1 GUCY1A1 PDGFRB KIF26B COL1A1 COL5A2 PLXNC1 CTHRC1 F13A1 MXRA8 HTRA1 MMP13 HMCN1 SPARC OLFML3
PDGFRA ECM2 ANTXR1 FBN1 MXRA5 ADAMTS2 TIMP3 GAS7 C1QTNF7 CTD-2195M15.1 LRP1 PALLD RNF152 SMOC2 SERPINF1 SVEP1 IL16 RASGRF2 SEMA5A PLXDC2 SOD2P1 CCN4 LAMA4 CXCL14 TMEM119
CYBB PLPPR4 COL6A1 RP5-934G17.6 IGF1 ANGPTL2 PDLIM3 CILP THY1 ITGA1 GRP ACVR1 FIBIN ADGRF5 PTGFRN SCUBE2 MAFB FILIP1L KIAA1217 PCDH17 ZBTB20 NKD1 MMP14 PPFIBP2 EMILIN1
RARRES2 CPE TENM4 CTTNBP2 ZNF483 BNC2 LRRN2 HAUS4P1 TLR7 FPR3 CTD-2218K11.3 ZKSCAN7 PEAK1 DPT ADAM33 SPARCL1 COL6A2 ZFHX3 PDGFD SGCD MEGF10 ZNF469 CTD-2193P3.1 ITGBL1 EVC
SLC35E2A TRANK1 PLA2G7 FBLN2 HIVEP2 RCN3 ADAMTS14 DIO2 NHSL2 ACTA2 COL6A6 FMNL3 PLXDC1 NCOR1 ASH1L PHLDB1 ISM1 RNF11P2 KALRN COL15A1 PPARGC1B SH3PXD2B SEC24D RP11-356I18.1 USP34
CUL7 ST6GAL2 PDZRN3 SPON2 BGN CORIN HEPH GPRIN3 OLFML2B CHD9 PLCE1 TTC28 PDGFRL GRIN1 PLCB1 GPRASP1 MYO15B PLN PLEKHM3 PLEKHA3 FGD5 CXCL12 CD93 IGFBP5 RP11-566K19.9
HERC1 RP11-86K22.1 HEYL SLIT3 NTM ADAMTS5 UTRN GARRE1 UBE2QL1 GRK3 TRBV21-1 IGSF21 SBK1 IGKV1D-12 EFHC1 ZNF521 GAS1 N4BP2L2 TRIM56 RBM5 IGHV3-6 STAT2 TSHZ3 VCAM1 RP11-341D18.6
ARID5A RAD54L2 PRKG1 BLTP3A ARHGAP28 ZNF264 FLI1 KMT2E FOXD4L6 MYLK MECP2 CDH26 VPS13C CTD-2027I19.2 EPHA6 SH3PXD2A SLC8A1 LOXL1 CEP350 PPM1K TRBV23-1 LRRTM4 XYLT1 ZBTB37 HIVEP1
AXIN2 IQCN GABRA3 TRBV15 PKD2 OBSCN PODN CILP2 NFATC4 GTF2IRD2 GUCY1A2 CDK14 HHIPL1 SLC30A4 ABCA1 TRAJ9 PCNPP4 ZNF587 HRH2 BMPR2 MDM4 BAZ2B ZBED6 LCP2 C5AR2
FAM163A RP11-345J4.3 FRY BEST1 ZNF280D SYNE1 DOCK11 OR9G9 WBP1L IGLV3-1 MARF1 SLFN5 LRRC17 IRAG1 KDR CHD7 CATIP PRELP SLC20A1P2 BRINP1 ZNF445 MACF1 ZNF532 AKAP9 HAND2
ARL2BPP3 GGT5 ADAM12 CD34 DIAPH2 VSTM4 FGL2 AC125238.3 ARPIN TGFB3 SEMA4D PABPC1P13 ATP9B TDRD12 RP11-356O24.1 FMOD IFT172 ERAP1 DOCK4 TRIM67 RASEF CTD-2146O16.1 DLGAP4 ARMH4 SLC36A2

Transcription factor: PRRX1 (paired related homeobox 1)
